Set: glycolipid catabolic process
Species: Homo sapiens
Database: Harmonizome dataset GO Biological Process Annotations 2015
Description: The chemical reactions and pathways resulting in the breakdown of glycolipid, a class of 1,2-di-O-acylglycerols joined at oxygen 3 by a glycosidic linkage to a carbohydrate part (usually a mono-, di- or tri-saccharide). (Gene Ontology, GO_0019377)
Link: http://amigo.geneontology.org/amigo/term/GO:0019377
Set type: biological process

Genes (12):
GM2A NEU3 HEXB NAGA GLA GBA3 PNLIPRP2 NEU4 GBA2 NEU2 GALC GBA1
